Organism: Mus musculus
Source: DoRothEA, low-confidence levels D and E
Confidence scale: A (highest, curated) to E (lowest, predicted from motifs or co-expression)

Confidence E, positive mode of regulation (353):
Fam111a, Cdrt4, Zfp420, Nit1, Fkbp15, Numa1, Dcaf8, Rbm6, Klrd1, Zfp169, Abcd4, Syngap1, Cfap54, Mphosph9, Pde7a, Rdh9, Morc3, Csad, Lsmem1, Lrch3, Fen1, Saxo4, Ttc17, Zfp445, Ccdc66,
Zfp974, Ptbp2, Zrsr2-ps1, Itk, Agk, Rbm12b2, Primpol, Zmym6, Zfy2, Traf1, Dip2a, Uspl1, Mdm4, E2f5, Spin2g, Srrm1, Lrsam1, Zfp382, Stx16, Zfp638, Caprin2, Tubb6, Klhdc1, Yeats2, Zfy1,
Phf11b, Ddhd1, Kdm4c, Smyd4, Mrnip, Nol3, Alpk1, Rufy3, Pus10, Vps8, Zfp292, Pogz, Oga, Prkab2, Map3k12, Wdr33, Slc35e2, Acss1, Hsd17b1, Tmem116, Mtrf1, Ssty2, Cep250, Klhl3, St7l,
Atxn2, Zfp78, Rbm5, Rasa2, Asb14, Phf11a, Ttbk2, Luc7l3, Pitpna, Cdc16, Cep170, Trmt13, Rdh16f2, Nphp3, Zfp558, Asb3, Snhg4, Agbl3, Leng8, Dffb, Hnrnpdl, Narf, Rdh1, N4bp2l1, Zc3h6,
Arhgap19, Plekha8, Igip, Cep95, Napb, Nisch, Hp1bp3, Ankar, Haus5, Usp49, Tube1, Gripap1, Cflar, Rbm33, Echdc2, Tas2r120, Zbtb37, Strada, 0610030E20Rik, Uqcc1, Lrrc37a, Zfp647, Stim2, Mbtd1, Prss53,
Phf11d, Puf60, St8sia1, Zfp523, Celf1, Traf5, Ubn2, Arl10, Spata7, Spin2f, Phf21a, Ppwd1, Kbtbd3, Mettl21a, Cep290, Eif4a2, Zfp248, Gpbp1l1, Snrnp48, Micu3, Dmtf1, Cep164, Acyp1, Clec2e, Lmbr1l,
Scai, Capn3, Fra10ac1, Ints3, Epm2aip1, Ddb2, N4bp2l2, Nadsyn1, Ccna2, Spata6, Rufy2, Spin2d, Rsrp1, Mllt6, Inpp4a, Sf3b4, Cmc1, Mcmdc2, Eif2d, Lpar6, Unkl, Papolg, Rfx3, Zbtb1, Wdr59,
Tial1, Pnisr, Ccdc180, Atxn1, Vamp1, Ppp1r3e, Cbfa2t2, Tmem63a, Ankra2, Crebrf, Tbl1xr1, AW554918, Gatad1, Kansl1l, Apbb3, Rhd, Supt7l, Cntrl, Sec31b, Dram2, Cep44, Elp2, Bivm, Rnf217, Trappc2,
Dph7, Rad52, Klrk1, Zfp280d, Rdh16f1, Med28, Pias2, Ift20, Ankrd13d, Trim52, Cep57l1, Cnot6l, Setd5, Ercc6, Hace1, Ssbp2, Trank1, Irf3, Cep126, Fbxl20, Ikzf5, Dmtf1l, Tas2r136, Kiz, Mau2,
Tut4, Atm, Fam149b, Snx27, Ercc5, Clec2d, Tbx19, Abtb1, Zfp791, Zfp14, Mtf2, Atf7ip, Nemp1, Rdh19, Ints4, Pabir3, Nin, Kntc1, Afmid, Ccdc30, Rasa4, Mss51, Fgfr1op2, Polg2, Ssty1,
R3hdm2, Phf11c, Carf, Psme3, Pcid2, Uhrf2, Elp1, Invs, Thoc1, Ogt, Bbs1, Rdh7, Wdpcp, Rbm12b1, Arhgef7, Snapc3, Tpcn1, Zfp182, Clec2g, Ccdc152, Ddx17, Gnb5, Orc4, Usp48, Myo15a,
Trmt10b, Crlf3, Dcp2, Gnrh1, Acp6, Ctc1, Clec2h, Fchsd1, Crebzf, Dtwd1, Eed, Pcmtd1, Rbm15b, Zfp397, Trim66, Hsd17b7, Pla2g4b, S100pbp, Btbd8, Tnrc6b, Dgke, Sfi1, Anapc4, Slc25a27, Herc4,
Ezh1, Acsf3, Ift172, Atxn7, Zfp512, C1qtnf3, Tlcd5, Clec2i, Crbn, Tia1, Haus3, Zfp90, Dhps, Ttc14, Fam227b, Zfp160, Zfp236, Lsm11, Evl, Fam193b, Cryzl1, Btn2a2, Cdh26, Eif4h, Rdh16,
Spdya, Nsd3, Slx4ip, Gga2, Intu, Pml, Stag3, Mitd1, 4930550C14Rik, Ankzf1, Efhc1, Hmbox1, Atxn3, Phykpl, Cep162, Kcnt2, Pcf11, Tbx6, Ccdc14, Zdbf2, Atg12, Spin2e, Atp6ap1l, Wdr27, Msl1,
Zranb2, Akap5, Nhlrc2

Transcription factor: Zbtb25 (zinc finger and BTB domain containing 25)
